Disease: fetal alcohol syndrome
Species: Mus musculus
Database: Alliance of Genome Resources disease annotations
Description: A fetal alcohol spectrum disorder that results in severe mental and physical defects which can develop in a child when the mother drinks alcohol during pregnancy. The presenting features include craniofacial dysmorphology (microcephaly, smooth philtrum, thin upper lip, small eye openings), pre- and postnatal growth deficiency, and central nervous system dysfunction.
Identifier: DOID:0050665
Parent terms: is a fetal alcohol spectrum disorder; is a syndrome
Evidence codes: IEA electronic annotation

Associated genes (1):
- Rhoa (ras homolog family member A): marker via orthology, IEA based on Rhoa (Rno)
